Organism: Arabidopsis thaliana
Source: Gene Ontology annotations
Aspect: biological process
Evidence codes: IBA biological aspect of ancestor; IEA electronic annotation; IEP expression pattern; IMP mutant phenotype

Genes annotated directly (26):
- TPS10: involved in, IEP PMID:11710601; IEP PMID:18400103
- NPR1 (regulatory protein (NPR1)): involved in, IEA
- PXMT1 (S-adenosyl-L-methionine-dependent methyltransferases superfamily protein): involved in, IEP PMID:14617060
- PR4 (pathogenesis-related 4): acts upstream of or within, IEP PMID:19251652
- LOX2 (lipoxygenase 2): involved in, IEP PMID:11161062; IEP PMID:18487634
- AT2G44290 (Bifunctional inhibitor/lipid-transfer protein/seed storage 2S albumin superfamily protein): involved in, IBA
- NSP1 (nitrile specifier protein 1): acts upstream of or within, IMP PMID:18987211
- AT5G44575 (uncharacterized protein): involved in, IEP PMID:35401621
- AT3G14395 (uncharacterized protein): acts upstream of or within, IMP PMID:28649257
- AT4G08850 (Leucine-rich repeat receptor-like protein kinase family protein): acts upstream of or within positive effect, IMP PMID:35401621
- TPS21 (terpene synthase 21): involved in, IEP PMID:18400103
- AT5G44568 (uncharacterized protein): involved in, IEP PMID:35401621
- AT5G44574 (uncharacterized protein): involved in, IEP PMID:35401621
- TPS04 (terpene synthase 04): involved in, IEP PMID:18400103
- AT1G66690 (S-adenosyl-L-methionine-dependent methyltransferases superfamily protein): involved in, IEP PMID:14617060
- MKK3 (mitogen-activated protein kinase kinase 3): acts upstream of or within, IMP PMID:32265268
- PRB1 (basic pathogenesis-related protein 1): involved in, IEP PMID:18400103
- AT5G44570 (uncharacterized protein): involved in, IEP PMID:35401621
- AT2G44300 (Bifunctional inhibitor/lipid-transfer protein/seed storage 2S albumin superfamily protein): involved in, IEP PMID:16299172; IBA
- TPS03 (terpene synthase 03): involved in, IEP PMID:11710601
- AT1G72290 (Kunitz family trypsin and protease inhibitor protein): acts upstream of or within, IMP PMID:26016527; IMP PMID:27625656
- AT5G44572 (uncharacterized protein): involved in, IEP PMID:35401621
- AT5G44585 (uncharacterized protein): acts upstream of or within positive effect, IMP PMID:35401621
- CNGC19 (cyclic nucleotide gated channel 19): acts upstream of or within, IMP PMID:31076540
- BAM5 (beta-amylase 5): acts upstream of or within, IEP PMID:19251652
- FAMT (farnesoic acid carboxyl-O-methyltransferase): involved in, IEP PMID:14617060

GO term: response to herbivore
Any process that results in a change in state or activity of a cell or an organism (in terms of movement, secretion, enzyme production, gene expression, etc.) as a result of a stimulus from a herbivore.
Identifier: GO:0080027
Parent terms: is a response to other organism
